Phenotype: Phakodonesis
Species: Homo sapiens
Database: Human Phenotype Ontology gene annotations
Description: Tremulousness (trembling) of the lens of the eye.
Identifier: HP:0012629
Synonyms: Phacodonesis; Trembling eye lens
Parent terms: is a Abnormal lens morphology

Genes with this phenotype in their diseases (3):
- LOXL1 (lysyl oxidase like 1): exfoliation syndrome (OMIM:177650)
- ADAMTS17 (ADAM metallopeptidase with thrombospondin type 1 motif 17): Weill-Marchesani 4 syndrome, recessive (OMIM:613195)
- ASPH (aspartate beta-hydroxylase): facial dysmorphism-lens dislocation-anterior segment abnormalities-spontaneous filtering blebs syndrome (OMIM:601552, 2/4)
